# chlorophyll binding

Organism: Arabidopsis thaliana
Source: Gene Ontology annotations
Aspect: molecular function
Evidence codes: IEA electronic annotation; ISS sequence or structural similarity; TAS traceable author statement

Binding to a chlorophyll; a compound of magnesium complexed in a porphyrin (tetrapyrrole) ring and which functions as a photosynthetic pigment.

Genes annotated directly (11):
- CAB1 (chlorophyll A/B binding protein 1): enables, TAS PMID:12232164
- CAB2 (chlorophyll A/B-binding protein 2): enables, TAS PMID:2204948
- CAB3 (chlorophyll A/B binding protein 3): enables, TAS PMID:2204948
- LHCA2 (photosystem I light harvesting complex protein): enables, ISS PMID:8049378
- NPQ4 (Chlorophyll A-B binding family protein): enables, TAS PMID:10667783
- psbA (photosystem II protein D1): enables, TAS PMID:11752385; IEA
- psbB (photosystem II 47 kDa protein): enables, IEA
- psbC (photosystem II 44 kDa protein): enables, IEA
- psbD (photosystem II protein D2): enables, IEA
- SEP1: enables, TAS PMID:10725357
- SEP2: enables, ISS PMID:10725357

Identifier: GO:0016168
Parent terms: is a tetrapyrrole binding
